# ribosomal large subunit binding

Organism: Caenorhabditis elegans
Source: Gene Ontology annotations
Aspect: molecular function
Evidence codes: IBA biological aspect of ancestor; IEA electronic annotation

Binding to a large ribosomal subunit.

Genes annotated directly (6):
- eif-6 (Eukaryotic translation initiation factor 6): enables, IBA; IEA
- mrrf-1 (Ribosome-recycling factor, mitochondrial): enables, IBA
- ola-1 (Obg-like ATPase 1): enables, IEA
- T25G3.3 (60S ribosomal export protein NMD3): enables, IEA; IBA
- Y54E10A.11 (E3 ubiquitin-protein ligase listerin): enables, IBA
- Y82E9BR.18 (Nuclear export mediator factor NEMF): enables, IBA

Further genes annotated to more specific terms (1):
- mals-1 (Mitochondrial Assembly of ribosomal Large Subunit)

Identifier: GO:0043023
Parent terms: is a ribosome binding
Child terms with annotated genes: mitochondrial large ribosomal subunit binding (1)
